Organism: Escherichia coli K-12
Source: Gene Ontology annotations
Aspect: biological process
Evidence codes: IBA biological aspect of ancestor; IDA direct assay; IEA electronic annotation; IMP mutant phenotype

Genes annotated directly (8):
- hemH (ferrochelatase): acts upstream of or within, IMP PMID:1835790; IDA PMID:8458858 | involved in, IMP PMID:387909; IEA; IBA
- hemC (hydroxymethylbilane synthase): acts upstream of or within, IMP PMID:379277 | involved in, IBA; IEA
- hemB (porphobilinogen synthase): acts upstream of or within, IMP PMID:3276659; IMP PMID:387909 | involved in, IBA
- hemE (uroporphyrinogen decarboxylase): acts upstream of or within, IMP PMID:1104578 | involved in, IBA
- cyoE: involved in, IEA
- yfdG (putative bactoprenol-linked glucose translocase): acts upstream of or within, IMP PMID:12697336
- hemF (coproporphyrinogen III oxidase): acts upstream of or within, IMP PMID:8300522 | involved in, IBA; IEA
- hemG (protoporphyrinogen oxidase): acts upstream of or within, IMP PMID:390093 | involved in, IEA; IBA

Further genes annotated to more specific terms (1):
cysG

GO term: heme biosynthetic process
The chemical reactions and pathways resulting in the formation of heme, any compound of iron complexed in a porphyrin (tetrapyrrole) ring, from less complex precursors.
Identifier: GO:0006783
Synonyms: haem biosynthesis; haem biosynthetic process; heme anabolism; heme biosynthesis; heme formation; heme synthesis
Parent terms: is a porphyrin-containing compound biosynthetic process; is a heme metabolic process; is a pigment biosynthetic process
Child terms with annotated genes: heme B biosynthetic process (2); siroheme biosynthetic process (1); heme O biosynthetic process (1)
